# NONHSAG011576

Organism: Homo sapiens
Source: miEAA, NPInter mature

microRNAs (3):
- hsa-miR-29b-2-5p
- hsa-miR-29a-5p
- hsa-miR-139-3p
